Organism: Homo sapiens
Source: ChEA3 tissue library, urinary
Content: genes co-expressed with the factor in samples of this tissue

Co-expressed genes (300):
FGR, WAS, PRDM1, ARHGAP9, ADCYAP1, CD247, RP11-43D4.2, TNFRSF1B, HDC, TPSAB1, PLEK, MYO1G, SCML4, CD3E, NR4A3, RGS2, CD2, GPR183, TRBC1, TIGIT, NFATC2, TAGAP, CD8A, TBX21, NFKB1,
ZNF331, CTSW, CXCR4, MAX, RUNX3, MAP3K8, ZFP36, SOCS3, BTG1, TNFAIP3, SNX20, CCR5, NKG7, CTLA4, BCL2A1, TPSB2, CCL4L2, PIK3R5, CCL4, KLF4, CLECL1, RGCC, CST7, RPS23P8, CD37,
TRBC2, CPA3, BCL11B, CTA-276O3.4, CD83, STAT5A, EOMES, NCF4, CXCR3, CYTIP, NFKBIA, CD4, CX3CR1, PNRC1, CD3D, TRAC, CH25H, RP11-425L10.1, CXCL16, GZMK, BTK, FCER1G, CSRNP1, ALOX5AP, RP11-277P12.6,
ARHGAP30, JUNB, HCLS1, CD8B, FCMR, EVI2B, RASSF5, AP000936.1, LCP2, IL2RB, GRAP2, SRGN, NLRP3, OSM, GZMA, CLEC9A, RP11-428I12.1, GIMAP5, FCRL6, PIK3CG, FYB1, KLF2, SH2D1A, TENT4B, RP11-40C6.2,
FASLG, SLAMF6, CRTAM, MS4A7, IL2RG, RGS1, TRGC2, SIRPG, MS4A2, CD79A, AL691477.1, GZMM, HCST, GMFG, CD69, XCL2, FGFBP2, PTPRCAP, SMAP2, PYHIN1, ACKR1, CCL8, CREM, IFNG, GPR84,
AC092933.3, SNRPFP1, SLAMF1, SIT1, MTND6P4, HLA-DRB1, AC008759.1, HLA-DPB1, PRF1, GIMAP7, RP11-12M9.3, PDE4B, LTB, MTCO1P24, IRF8, RP11-162A23.5, FNBP1, CD3G, IL16, KLRF1, LRRC25, PILRA, CD53, SELPLG, RP11-872D17.8,
KDM6B, RP5-1174J21.1, MTND4P24, RP11-254B13.4, IGLC1, STX11, IKZF1, CTC-398G3.1, GPSM3, SIGLEC7, CD40LG, LPXN, HCK, GIMAP2, SLC15A3, CXCR6, RP11-345J4.6, CCL3, GEM, IGHG3, RPL7P9, MTND6P3, CTB-159G17.3, IGHGP, XCL1,
TYROBP, IL1B, SPI1, POU2F2, RP5-1099D15.1, KLRK1, IPCEF1, CTSG, PITPNC1, DUSP2, AL645728.1, CPNE5, CBFA2T3, GGTA1P, RP11-563H6.1, HLA-DRA, RP11-253E3.1, DCD, GPR18, CTD-2184D3.1, DCANP1, PLAUR, JAML, EGR2, SLC12A6,
GIMAP1, AOAH, PIM2, RCSD1, EIF1P3, EVI2A, RPL10P3, FAM180A, RPL18AP3, IRF2, MTRNR2L6, HLA-DRB4, SLC25A28, MS4A4A, CH17-8C20.5, CD52, IGLC7, HLA-DPA1, SH3KBP1, TAOK3, RHOH, BCL2L11, AC007347.1, IGHG4, AC008065.1,
CELF2, ICOS, RPL34P34, MMP19, SIK3, CD48, RP11-328L11.1, RP11-174N3.4, MTND4LP1, RPL7P2, NR1D1, MTND4P13, MTCO2P2, RP11-771F20.1, NCR3, RPL41P2, RP5-1052M9.1, RP11-234N17.1, RP11-67P15.1, AC073657.1, CLEC10A, PDCD1, RPS3AP6, HMGB1P22, TRAF3IP3,
LAPTM5, CTC-505O3.1, C5AR1, CCL3L3, GLCCI1, CXCL13, SOCS1, PPIAL4E, ITGAL, CD300A, RPL35AP4, GS1-115G20.2, PTGS2, BTN3A1, RP11-404E12.1, RP11-36C20.1, AC016739.2, SERPINB9, CCDC74BP1, ROBO2P1, RP11-1113L8.6, ANKRD37, PIM1, ZSWIM6, FOSB,
BHLHE40, RPL32P14, NCKAP1L, PCDHGC4, PTAFR, PTK2B, RPL23AP59, HVCN1, RNASE6, RPS20P14, TIPE2, RGS13, FOLR2, RP11-302F12.1, RP11-655G22.2, MTCO1P3, RP11-478C6.4, CTD-2320J21.1, IL10RA, FEM1C, TRBV3-1, ITK, HIVEP2, HERPUD2, TGFB3

Transcription factor: NR4A2 (nuclear receptor subfamily 4 group A member 2)
